D-Mannose
Homo sapiens, Harmonizome dataset HMDB Metabolites of Enzymes

A mannose with D-configuration. (Chemical Entities of Biological Interest Ontology, CHEBI_16024)

Link: http://www.hmdb.ca/metabolites/HMDB00169
Set type: metabolite
Association: protein-metabolite associations by manual literature curation
Measurement: association by literature curation

Genes (50):
ACP3, ALG3, AMY2B, APOH, AZGP1, BCHE, C1R, CD209, CES1, CPD, CSF2RB, CTSD, DNASE1, DPP4, GALNT1, GCK, GLA, GNPTAB, GUSB, GYPB, GZMB, HK1, HK2, HK3, HKDC1,
IFNB1, IGF1R, IGF2R, LCT, LDLR, LGALS1, LTF, LYZ, MAN1A1, MAN1A2, MAN1B1, MAN1C1, MAN2A1, MAN2A2, MAN2B1, MAN2B2, MBL2, NOS1, NPR3, PLA2G1B, PTGS1, RHO, SERPINC1, SERPIND1, SIGLEC7
